Prieto syndrome
Caenorhabditis elegans, Alliance of Genome Resources disease annotations

A syndromic X-linked intellectual disability characterized by intellectual disability, facial dysmorphism, patella luxation, clinodactyly, subcortical cerebral atrophy, and abnormal growth of the teeth that has material basis in hemizygous mutation in the WNK3 gene on chromosome Xp11.

Identifier: DOID:0060805
Synonyms: MRXS2; Prieto-Badia-Mulas syndrome; Prieto X-linked mental retardation syndrome; PRS; WNK3-RELATED CONDITION; X-linked dysmorphic syndrome with mental retardation
Parent terms: is a syndromic X-linked intellectual disability; is a X-linked recessive disease; is a syndrome; is a Craniofacial Abnormalities
Evidence codes: IEA electronic annotation

Associated genes (1):
- wnk-1 (Serine/threonine-protein kinase WNK): implicated via orthology, IEA based on WNK3 (Hsa)
